Organism: Homo sapiens
Source: MSigDB 2026.2.Hs, GO biological process

Members (12):
OSR2, TBX5, OSR1, IFT122, ZNF358, WNT7A, CACNA1C, TFAP2B, TFAP2A, NIPBL, VPS54, TBX3

Gene list: GOBP_FORELIMB_MORPHOGENESIS
forelimb morphogenesis
Exact source: GO:0035136
